Organism: Rattus norvegicus
Source: miEAA, miRWalk GO mature

microRNAs (3):
rno-miR-132-3p, rno-miR-212-3p, rno-miR-335

microRNA set: GO0001726 ruffle
